Organism: Mus musculus
Source: Mouse Genome Informatics, Mammalian Phenotype annotations of single-gene genotypes

Genes whose perturbation gives this phenotype (19):
- am (amputated): am/am PMID:670860
- Axin2 (axin 2): Axin2<canp>/Axin2<canp> PMID:21555575
- blnt: blnt/blnt
- Dsht: Dsht/Dsht<+>
- Dync2li1 (dynein cytoplasmic 2 light intermediate chain 1): Dync2li1<tm1Aar>/Dync2li1<tm1Aar> PMID:15371312
- Fgfr1 (fibroblast growth factor receptor 1): Fgfr1<tm2Jrt>/Fgfr1<tm2Jrt> PMID:9694798; Fgfr1<tm1Jrt>/Fgfr1<tm4Jrt> PMID:9694798
- Gt(ROSA)26Sor (gene trap ROSA 26, Philippe Soriano): Gt(ROSA)26Sor<tm3(tetO-EGFP,-RNAi:T)Bgh>/Gt(ROSA)26Sor<+> PMID:20350929
- Hacd2 (3-hydroxyacyl-CoA dehydratase 2): Hacd2<tm1b(EUCOMM)Hmgu>/Hacd2<tm1b(EUCOMM)Hmgu> PMID:36693621
- Knk: Knk/Knk<+> PMID:19877283
- Lmx1a (LIM homeobox transcription factor 1 alpha): Lmx1a<dr-sst>/Lmx1a<dr-sst>
- Phex (phosphate regulating endopeptidase homolog, X-linked): Phex<Pug>/Y PMID:17710565
- pr (porcine tail): pr/pr
- Qki (quaking, KH domain containing RNA binding): Qki<qk-k2>/Qki<qk-k2> PMID:16470614; Qki<qk-l1>/Qki<qk-l1> PMID:16470614
- Ror2 (receptor tyrosine kinase-like orphan receptor 2): Ror2<Y324C>/Ror2<Y324C> PMID:22216013
- sb (stub): sb/sb
- Shb (src homology 2 domain-containing transforming protein B): Shb<tm1.1Miwe>/Shb<tm1.1Miwe> PMID:17676633
- T (brachyury, T-box transcription factor T): T<11J>/T<+>
- Tbx6 (T-box 6): Tbx6<rv>/Tbx6<rv> PMID:4073528
- vtd: vtd/vtd

Further genes annotated to more specific terms (30):
- Brwd3 (bromodomain and WD repeat domain containing 3)
- Axin1 (axin 1)
- Ndufb5 (NADH:ubiquinone oxidoreductase subunit B5)
- Dnaaf2 (dynein, axonemal assembly factor 2)
- Sass6 (SAS-6 centriolar assembly protein)
- Slc30a9 (solute carrier family 30 (zinc transporter), member 9)
- Ppp1r35 (protein phosphatase 1, regulatory subunit 35)
- Dact1 (dishevelled-binding antagonist of beta-catenin 1)
- Csnk2a1 (casein kinase 2, alpha 1 polypeptide)
- Wnt3a (WNT family member 3A)
- Lrp6 (low density lipoprotein receptor-related protein 6)
- Setd5 (SET domain containing 5)
- Pigq (phosphatidylinositol glycan anchor biosynthesis, class Q)
- nt (no turning deletion region)
- Ipo9 (importin 9)
- Isyna1 (myo-inositol 1-phosphate synthase A1)
- Nr6a1 (nuclear receptor subfamily 6, group A, member 1)
- Med11 (mediator complex subunit 11)
- Mthfd1 (methylenetetrahydrofolate dehydrogenase (NADP+ dependent), methenyltetrahydrofolate cyclohydrolase, formyltetrahydrofolate synthase)
- Msgn1 (mesogenin 1)
- Srd5a3 (steroid 5 alpha-reductase 3)
- Glmn (glomulin, FKBP associated protein)
- Uqcc3 (ubiquinol-cytochrome c reductase complex assembly factor 3)
- Palb2 (partner and localizer of BRCA2)
- Brca1 (breast cancer 1, early onset)
- Coq6 (coenzyme Q6 monooxygenase)
- Wls (wntless WNT ligand secretion mediator)
- Trp63 (transformation related protein 63)
- Lipt2 (lipoyl(octanoyl) transferase 2 (putative))
- Tmed2 (transmembrane p24 trafficking protein 2)

Phenotype: abnormal tail development
anomaly in the formation of the tail
Identifier: MP:0006281
Parent terms: is a abnormal tail morphology
Child terms with annotated genes: abnormal tail bud morphology (33)
